# jasplakinolide CTD 00002409

Organism: Homo sapiens
Source: Enrichr library DSigDB
Set type: genes related to a drug: targets, kinase assay hits, perturbation signatures and literature links
Resource: http://tanlab.ucdenver.edu/DSigDB/DSigDBv1.0/

Genes (24):
RS1, ICAM1, ADAM10, ADAM17, MITF, ADRB2, GMNN, NFE2L2, PAX8, SPP1, IL1B, CDH5, TDP1, IDH1, SMAD3, ATXN2, PRNP, CFTR, HSP90AA1, NOS2, VCAM1, IFNG, GDF15, TNF
